Set: Decreased Mean Corpuscular Hemoglobin MP:0005562
Species: Mus musculus
Database: Enrichr library MGI Mammalian Phenotype Level 4 2024
Set type: genes associated with a phenotype
Resource: http://www.informatics.jax.org/

Genes (207):
Abcb4, Abcg8, Add2, Adgrf5, Adgrl4, Agfg2, Ahsp, Anapc7, Ank1, Ankrd13c, Ap2a1, Ap2a2, Ap4e1, Arap1, Arpc1b, Asah1, Asxl1, Atp11b, Atp4a, Atp6v1b2, Atp8b1, Baz1a, Bcl2l11, Bin2, Blvra,
Bola1, Btf3, C2ORF88, Cap2, Ccdc66, Cct3, Cert1, Chp1, Clcnka, Clec10a, Clptm1, Cnppd1, Cog6, Col4a5, Coro1c, Cp, Cplx4, Cpox, Cpq, Cript, Cttnbp2nl, Cxcr2, Ddx46, Dhfr, Dmd,
Dnajc13, Dnajc7, Dnm2, Dop1a, Dtx3, Ecrg4, Eif2b3, Elavl1, Epb41, Eps15, Ercc3, Exd1, Exoc6, Fam135a, Fbxo10, Fcer1g, Fcho2, Fech, Ferry3, Fnbp1, Fyttd1, G6pdx, Ghrhr, Gimap6, Gnptg,
Gpatch4, Gpi1, Gpr15, Gsto1, GULOP, H4c16, Hba-a1, Hbb, Hbq1a, Hdac1, Hemgn, Hk1, Hmbox1, Hook2, Idh2, Il2ra, Ireb2, Ivd, Kat2b, Kbtbd8, Kcne2, Kctd1, Kit, Klf1, Klf14,
Lbr, Lgmn, Lmbrd1, Lpin2, Lrfn2, Lrfn5, Lsm14b, Mccc2, Mir144, Mir451a, Mlx, Mmp11, Mtmr3, Myl12a, Nell1, Nkg7, Nsun2, Ntaq1, Oprl1, Osbp, Otoa, Pacsin2, Panx1, Pcdhb5, Pepd,
Picalm, Pld3, Plekha5, Plpp3, Ppie, Ppp1r15a, Ppp2r2b, Prkaa1, Prkab1, Prkag1, Prom2, Pxylp1, Pygm, R3hcc1l, Rab10, Rab11b, Rab3gap1, Rab3il1, Rab40c, Rab5a, Rac1, Rasa3, Rasgrp3, Reg4, Rhag,
Rhbdf1, Rnaseh2a, Rnf10, Rrbp1, Scfd1, Sepsecs, Setd6, Sgms1, Slc11a2, Slc20a1, Slc25a21, Slc29a3, Slc40a1, Slc7a1, Smarce1, Smc3, Sptb, Sqstm1, Add1, Stat1, Steap3, Stk35, Stmn3, Stox2, Strn4,
Stx2, Tcim, Tenm1, Tent5c, Tfrc, THUMPD3-AS1, Tlk1, Tmem256, Tmprss6, Tomm22, Tomm40, Tpcn1, Trappc10, Trappc9, Txnl1, Ubn2, Ubr7, Uckl1, Unk, Uox, Usp21, Usp24, Vsig4, Wars1, Wee1,
Zc3h7a, Zcchc2, Zfp106, Zfyve26, Zmynd8, ZNF644, ZNF7
